Organism: Homo sapiens
Source: Gene Ontology annotations
Aspect: molecular function
Evidence codes: IBA biological aspect of ancestor; IDA direct assay; IEA electronic annotation; IMP mutant phenotype; IPI physical interaction; ISS sequence or structural similarity; NAS non-traceable author statement; TAS traceable author statement

Genes annotated directly (142):
- AASDHPPT (aminoadipate-semialdehyde dehydrogenase-phosphopantetheinyl transferase): enables, IDA PMID:18022563; IEA
- ABL1 (ABL proto-oncogene 1, non-receptor tyrosine kinase): enables, IDA PMID:9144171; IEA
- ABL2 (ABL proto-oncogene 2, non-receptor tyrosine kinase): enables, IDA PMID:15886098; IEA
- ADPRH (ADP-ribosylarginine hydrolase): enables, IDA PMID:19407395; IDA PMID:30472116; IEA
- ADPRS (ADP-ribosylserine hydrolase): enables, IDA PMID:30045870; IDA PMID:33894202
- ANGEL2 (angel homolog 2): enables, IDA PMID:32732418
- ANKLE1 (ankyrin repeat and LEM domain containing 1): enables, IDA PMID:36825683
- ATP10D (ATPase phospholipid transporting 10D (putative)): enables, NAS PMID:12532265; IEA
- BRSK1 (BR serine/threonine kinase 1): enables, IDA PMID:14976552
- BRSK2 (BR serine/threonine kinase 2): enables, IDA PMID:14976552
- CDC123 (cell division cycle 123): enables, IDA PMID:37507029
- CDC42BPA (CDC42 binding protein kinase alpha): enables, IDA PMID:9092543
- CDC42BPG (CDC42 binding protein kinase gamma): enables, IDA PMID:15194684
- CERK (ceramide kinase): enables, IDA PMID:10947957
- CIB1 (calcium and integrin binding 1): enables, IBA
- CIB2 (calcium and integrin binding family member 2): enables, IDA PMID:22779914; IBA; IEA
- CIB3 (calcium and integrin binding family member 3): enables, IDA PMID:22779914; IBA
- CIB4 (calcium and integrin binding family member 4): enables, IDA PMID:22779914; IBA; IEA
- CILK1 (ciliogenesis associated kinase 1): enables, IDA PMID:10699974
- CLYBL (citramalyl-CoA lyase): enables, IDA PMID:24334609; IDA PMID:29056341
- DHX36 (DEAH-box helicase 36): enables, IDA PMID:16150737; IDA PMID:21846770
- DIS3L2 (DIS3 like 3'-5' exoribonuclease 2): enables, IDA PMID:24141620; IEA
- DUT (deoxyuridine triphosphatase): enables, IEA; IBA
- DYRK2 (dual specificity tyrosine phosphorylation regulated kinase 2): enables, IDA PMID:9748265
- DYRK3 (dual specificity tyrosine phosphorylation regulated kinase 3): enables, IDA PMID:10779429; IEA
- ENDOV (endonuclease V): enables, TAS PMID:23912683; ISS; IEA
- ENOSF1 (enolase superfamily member 1): enables, IDA PMID:24697329; IBA
- EPHX2 (epoxide hydrolase 2): enables, IDA PMID:12574510; IBA
- ERN1 (endoplasmic reticulum to nucleus signaling 1): enables, IDA PMID:9637683; IEA
- ERN2 (endoplasmic reticulum to nucleus signaling 2): enables, IDA PMID:11175748; IEA
- EXD2 (exonuclease 3'-5' domain containing 2): enables, IDA PMID:31127291
- EXTL3 (exostosin like glycosyltransferase 3): enables, IDA PMID:35676258
- EYA2 (EYA transcriptional coactivator and phosphatase 2): enables, IDA PMID:19351884
- FAN1 (FANCD2 and FANCI associated nuclease 1): enables, TAS PMID:20603016
- FEN1 (flap structure-specific endonuclease 1): enables, IBA; IEA
- FOXK2 (forkhead box K2): enables, IDA PMID:16624804
- GCLC (glutamate-cysteine ligase catalytic subunit): enables, IDA PMID:24639
- GEM (GTP binding protein overexpressed in skeletal muscle): enables, IDA PMID:17107948
- GEN1 (GEN1 structure-specific endonuclease): enables, IDA PMID:26682650
- GSS (glutathione synthetase): enables, IDA PMID:10369661
- HACL1 (2-hydroxyacyl-CoA lyase 1): enables, IDA PMID:15644336; IEA
- HMGCL (3-hydroxy-3-methylglutaryl-CoA lyase): enables, IDA PMID:9200711
- HPGDS (hematopoietic prostaglandin D synthase): enables, IDA PMID:12627223
- HPRT1 (hypoxanthine phosphoribosyltransferase 1): enables, IDA PMID:10360366; IBA
- IDH1 (isocitrate dehydrogenase (NADP(+)) 1): enables, IDA PMID:19935646; IEA
- IDH3A (isocitrate dehydrogenase (NAD(+)) 3 catalytic subunit alpha): enables, IDA PMID:28098230; IEA
- IDH3G (isocitrate dehydrogenase (NAD(+)) 3 non-catalytic subunit gamma): enables, IDA PMID:28098230; IEA
- IDI1 (isopentenyl-diphosphate delta isomerase 1): enables, IDA PMID:17250851
- ILK (integrin linked kinase): enables, IDA PMID:20005845
- IMPA1 (inositol monophosphatase 1): enables, IDA PMID:23027737; IDA PMID:9462881
- IRAK3 (interleukin 1 receptor associated kinase 3): enables, IDA PMID:10383454; IEA
- ITGB1 (integrin subunit beta 1): enables, IDA PMID:33962943
- LATS1 (large tumor suppressor kinase 1): enables, IDA PMID:10518011
- LIG4 (DNA ligase 4): enables, IDA PMID:29980672
- LRRK2 (leucine rich repeat kinase 2): enables, IMP PMID:28720718
- MAP2K7 (mitogen-activated protein kinase kinase 7): enables, IDA PMID:9535930; IEA
- MAP3K20 (mitogen-activated protein kinase kinase kinase 20): enables, IDA PMID:11836244; IEA
- MAP3K5 (mitogen-activated protein kinase kinase kinase 5): enables, IDA PMID:17210579
- MAP3K6 (mitogen-activated protein kinase kinase kinase 6): enables, IDA PMID:9875215
- MAPK12 (mitogen-activated protein kinase 12): enables, IDA PMID:10508788
- MARK1 (microtubule affinity regulating kinase 1): enables, IDA PMID:14976552
- MARK2 (microtubule affinity regulating kinase 2): enables, IDA PMID:14976552
- ME1 (malic enzyme 1): enables, IDA PMID:7757881
- MORC2 (MORC family CW-type zinc finger 2): enables, IDA PMID:29440755
- MOV10L1 (Mov10 like RNA helicase 1): enables, TAS PMID:11839499
- MSH2 (mutS homolog 2): contributes to, IDA PMID:16403449
- MSH6 (mutS homolog 6): contributes to, IDA PMID:16403449
- MTHFD2 (methylenetetrahydrofolate dehydrogenase (NADP+ dependent) 2, methenyltetrahydrofolate cyclohydrolase): enables, IMP PMID:16100107; IDA PMID:8218174
- MTPAP (mitochondrial poly(A) polymerase): enables, IDA PMID:21292163
- NEK6 (NIMA related kinase 6): enables, IDA PMID:14563848
- NIM1K (NIM1 serine/threonine protein kinase): enables, IDA PMID:15733851
- NLRC4 (NLR family CARD domain containing 4): enables, TAS PMID:15882992
- NME1 (NME/NM23 nucleoside diphosphate kinase 1): enables, IDA PMID:11555662
- NT5C1A (5'-nucleotidase, cytosolic IA): enables, IDA PMID:8967393; IEA
- NT5C3A (5'-nucleotidase, cytosolic IIIA): enables, NAS PMID:11795870; IEA
- NUAK2 (NUAK family kinase 2): enables, IDA PMID:14976552
- NUDT16 (nudix hydrolase 16): enables, IDA PMID:17567574; IDA PMID:21337011; IDA PMID:29483298
- NUDT3 (nudix hydrolase 3): enables, IDA PMID:19585659; IDA PMID:34788624
- NUDT5 (nudix hydrolase 5): enables, IDA PMID:18462755
- OPA1 (OPA1 mitochondrial dynamin like GTPase): enables, NAS PMID:11017080
- OXSR1 (oxidative stress responsive kinase 1): enables, IDA PMID:14707132
- PCK1 (phosphoenolpyruvate carboxykinase 1): enables, IDA PMID:11851336
- PDE2A (phosphodiesterase 2A): enables, IDA PMID:15938621
- PDXK (pyridoxal kinase): enables, IDA PMID:17766369
- PGM1 (phosphoglucomutase 1): enables, IDA PMID:26972339; IEA
- PI4K2A (phosphatidylinositol 4-kinase type 2 alpha): enables, NAS PMID:11279162
- PIF1 (PIF1 5'-to-3' DNA helicase): enables, IDA PMID:16522649
- PINK1 (PTEN induced kinase 1): enables, IDA PMID:14607334; IEA
- PLK1 (polo like kinase 1): enables, IMP PMID:17461553
- PLSCR1 (phospholipid scramblase 1): enables, IDA PMID:27206388
- PLSCR3 (phospholipid scramblase 3): enables, IMP PMID:29337693
- POLM (DNA polymerase mu): enables, IDA PMID:10747040; IDA PMID:10982892; IDA PMID:12640116; IDA PMID:12888504; 1 more
- POLQ (DNA polymerase theta): enables, IDA PMID:25775267
- POLR1A (RNA polymerase I subunit A): enables, IDA PMID:34887565
- POLR2A (RNA polymerase II subunit A): enables, IDA PMID:27193682; IEA
- POLR3A (RNA polymerase III subunit A): enables, IDA PMID:34675218; IEA
- PRIM1 (DNA primase subunit 1): enables, IDA PMID:24043831
- PRKACB (protein kinase cAMP-activated catalytic subunit beta): enables, IDA PMID:12420224; IEA
- PRTFDC1 (phosphoribosyl transferase domain containing 1): enables, TAS PMID:21054786
- PSPH (phosphoserine phosphatase): enables, IDA PMID:15291819; IBA
- Q6ZN92: enables, IBA
- RAN (RAN, member RAS oncogene family): enables, IDA PMID:11336674; IDA PMID:26272610
- RAP2A (RAP2A, member of RAS oncogene family): enables, IMP PMID:10591105; IMP PMID:9312017
- REXO2 (RNA exonuclease 2): enables, IDA PMID:30926754; IDA PMID:31588022
- RHEB (Ras homolog, mTORC1 binding): enables, IMP PMID:15728574
- RHOT1 (ras homolog family member T1): enables, IDA PMID:27605430; IDA PMID:33132189; IEA
- RHOT2 (ras homolog family member T2): enables, IDA PMID:27605430; IEA
- RP2 (RP2 activator of ARL3 GTPase): enables, IDA PMID:26455799
- RRAGC (Ras related GTP binding C): enables, NAS PMID:11073942
- S100P (S100 calcium binding protein P): enables, TAS PMID:15632002
- SEPTIN4 (septin 4): enables, IMP PMID:17105210
- SIK1 (salt inducible kinase 1): enables, IDA PMID:14976552; IEA; ISS
- SIK2 (salt inducible kinase 2): enables, IDA PMID:14976552; IEA
- SIK3 (SIK family kinase 3): enables, IDA PMID:14976552
- SNCA (synuclein alpha): enables, IDA PMID:11850416
- SNRK (SNF related kinase): enables, IDA PMID:12234663; IEA
- SPHK1 (sphingosine kinase 1): enables, IDA PMID:10947957
- SRPK1 (SRSF protein kinase 1): enables, IDA PMID:11509566; IEA
- SRPK2 (SRSF protein kinase 2): enables, IDA PMID:9472028; IEA
- SRR (serine racemase): enables, IDA PMID:20106978; IBA; IEA
- STK11 (serine/threonine kinase 11): enables, IDA PMID:12805220
- STK26 (serine/threonine kinase 26): enables, IDA PMID:11641781
- STK3 (serine/threonine kinase 3): enables, IDA PMID:8566796
- STK38 (serine/threonine kinase 38): enables, IDA PMID:12493777; IEA
- STK38L (serine/threonine kinase 38 like): enables, IDA PMID:15067004; IEA
- STK4 (serine/threonine kinase 4): enables, IDA PMID:8566796
- TDG (thymine DNA glycosylase): enables, IDA PMID:15959518
- TDP2 (tyrosyl-DNA phosphodiesterase 2): enables, TAS PMID:19794497; IDA PMID:22405347; IDA PMID:22822062
- THG1L (tRNA-histidine guanylyltransferase 1 like): enables, IDA PMID:21059936; IEA
- THTPA (thiamine triphosphatase): enables, ISS; IBA; IEA
- TKT (transketolase): enables, IDA PMID:9611778
- TOP2A (DNA topoisomerase II alpha): enables, IDA PMID:22323612
- TPPP (tubulin polymerization promoting protein): enables, IDA PMID:21316364
- TREX2 (three prime repair exonuclease 2): enables, IDA PMID:11279105
- TSSK1B (testis specific serine kinase 1B): enables, IDA PMID:15733851; IEA
- TSSK2 (testis specific serine kinase 2): enables, IDA PMID:20729278; ISS; IEA
- TSSK4 (testis specific serine kinase 4): enables, IDA PMID:15964553; ISS; IEA
- TSSK6 (testis specific serine kinase 6): enables, IDA PMID:15870294; IEA
- UBA2 (ubiquitin like modifier activating enzyme 2): enables, IMP PMID:15660128
- WRN (WRN RecQ like helicase): enables, IDA PMID:16622405
- XXYLT1 (xyloside xylosyltransferase 1): enables, IDA PMID:8982869
- XYLT2 (xylosyltransferase 2): enables, IDA PMID:18023272

Genes annotated directly: enables, IEA (67):
ADCY10, ADPRHL1, ADSS1, ADSS2, ARF1, ARL3, ATP10A, ATP10B, ATP11A, ATP11B, ATP11C, ATP8A1, ATP8A2, ATP8B1, ATP8B2, ATP8B3, ATP8B4, ATP9A, ATP9B, CDK2, COMT, ENO1, ENO2, ENO3, ENO4,
ENOPH1, GTPBP10, HACL2, IDH3B, IRAK4, ITPK1, KCNIP3, MAP3K7, MAP3K8, MAST3, MAST4, MTG2, NT5C1B, NT5C3B, PGM2, PGM3, PGM5, PKLR, PKM, PPA1, PPA2, PPM1A, PPM1B, PPM1N, PRKACA,
PRPS1, PRPS1L1, PRPS2, PRPSAP1, PRPSAP2, RNASEH1, RPS6KA1, RPS6KA2, RPS6KA3, RPS6KA4, RPS6KA5, RPS6KA6, SUCLA2, SUCLG2, TREX1, WEE1, WEE2

Genes annotated directly: enables, ISS; IEA (9):
- DCTPP1 (dCTP pyrophosphatase 1)
- ENDOG (endonuclease G)
- NLK (nemo like kinase)
- NUDT12 (nudix hydrolase 12)
- NUDT19 (nudix hydrolase 19)
- PDCD6 (programmed cell death 6)
- PDXP (pyridoxal phosphatase)
- PGP (phosphoglycolate phosphatase)
- TSSK3 (testis specific serine kinase 3)

Genes annotated directly: enables, ISS (14):
- GNAI1 (G protein subunit alpha i1)
- YDJC (YdjC chitooligosaccharide deacetylase homolog)
- FIGNL1 (fidgetin like 1)
- MVK (mevalonate kinase)
- ALPP (alkaline phosphatase, placental)
- NUDT8 (nudix hydrolase 8)
- ALPI (alkaline phosphatase, intestinal)
- CDC42BPB (CDC42 binding protein kinase beta)
- PAPOLA (poly(A) polymerase alpha)
- TUFM (Tu translation elongation factor, mitochondrial)
- ADCY2 (adenylate cyclase 2)
- FARSA (phenylalanyl-tRNA synthetase subunit alpha)
- DXO (decapping exoribonuclease)
- TESC (tescalcin)

Genes annotated directly: enables, IEA; ISS (6):
ATP4A FARSB IDH2 MAST1 MAST2 NUDT7

Complexes and other annotated entities (9):
- DNA mismatch repair MutSalpha complex: enables, IPI PMID:17531815
- DNA mismatch repair MutSbeta complex: enables, IDA PMID:19228687
- MRN double-strand break repair complex: enables, NAS PMID:29709199
- NMDA receptor complex, GluN1-GluN2A-GluN2B: enables, ISS
- NMDA receptor complex, GluN1-GluN2B: enables, NAS PMID:34321660
- NMDA receptor complex, GluN1-GluN2C: enables, NAS PMID:36309015
- NMDA receptor complex, GluN1-GluN2D: enables, NAS PMID:36959261
- Ribonucleoside-diphosphate reductase RR1 complex, RRM2 variant: enables, IPI PMID:21336276
- Ribonucleoside-diphosphate reductase RR1 complex, RRM2B variant: enables, IPI PMID:21336276

GO term: magnesium ion binding
Binding to a magnesium (Mg) ion.
Identifier: GO:0000287
Synonyms: magnesium binding; Mg binding
Parent terms: is a metal ion binding
